Organism: Homo sapiens
Source: Harmonizome dataset HMDB Metabolites of Enzymes
Set type: metabolite
Association: protein-metabolite associations by manual literature curation
Measurement: association by literature curation

Genes (34):
- LIPF (lipase F, gastric type)
- CEL (carboxyl ester lipase)
- APOA5 (apolipoprotein A5)
- SLC27A1 (solute carrier family 27 member 1)
- LIPE (lipase E, hormone sensitive type)
- MOGAT3 (monoacylglycerol O-acyltransferase 3)
- APOB (apolipoprotein B)
- MGLL (monoglyceride lipase)
- APOE (apolipoprotein E)
- PLB1 (phospholipase B1)
- MOGAT1 (monoacylglycerol O-acyltransferase 1)
- PNLIP (pancreatic lipase)
- CPT2 (carnitine palmitoyltransferase 2)
- CETP (cholesteryl ester transfer protein)
- CPT1B (carnitine palmitoyltransferase 1B)
- PNPLA4 (patatin like domain 4, phospholipase and triacylglycerol lipase)
- PNLIPRP2 (pancreatic lipase related protein 2 (gene/pseudogene))
- P4HB (prolyl 4-hydroxylase subunit beta)
- PNPLA3 (patatin like domain 3, 1-acylglycerol-3-phosphate O-acyltransferase)
- LIPA (lipase A, lysosomal acid type)
- CPT1A (carnitine palmitoyltransferase 1A)
- LPL (lipoprotein lipase)
- DGAT1 (diacylglycerol O-acyltransferase 1)
- APOA1 (apolipoprotein A1)
- APOA4 (apolipoprotein A4)
- LIPC (lipase C, hepatic type)
- PNLIPRP1 (pancreatic lipase related protein 1)
- APOC3 (apolipoprotein C3)
- MTTP (microsomal triglyceride transfer protein)
- CES1 (carboxylesterase 1)
- CD36 (CD36 molecule (CD36 blood group))
- DGAT2 (diacylglycerol O-acyltransferase 2)
- LIPG (lipase G, endothelial type)
- MOGAT2 (monoacylglycerol O-acyltransferase 2)

Set: TG(20:0/22:4(7Z,10Z,13Z,16Z)/22:6(4Z,7Z,10Z,13Z,16Z,19Z))
Link: http://www.hmdb.ca/metabolites/HMDB46047
